PMC10551897__F13
Homo sapiens, Harmonizome dataset PFOCR Pathway Figure Associations 2024

KEGG pathway diagram for MAPK signalling pathway (Pathway Figure Optical Character Recognition, )

Study: PMC10551897
Link: https://pfocr.wikipathways.org/figures/PMC10551897__F13.html
Set type: pathway
Association: protein-pathway associations extracted from figures in published literature
Measurement: association by literature curation

Genes (13):
- CD14 (CD14 molecule)
- DAXX (death domain associated protein)
- ECSIT (ECSIT signaling integrator)
- FAS (Fas cell surface death receptor)
- GRB2 (growth factor receptor bound protein 2)
- MAX (MYC associated transcriptional regulator X)
- SRF (serum response factor)
- TAB2 (TGF-beta activated kinase 1 (MAP3K7) binding protein 2)
- TH (tyrosine hydroxylase)
- TNF (tumor necrosis factor)
- TRADD (TNFRSF1A associated via death domain)
- TRAF2 (TNF receptor associated factor 2)
- TRAF6 (TNF receptor associated factor 6)
